Organism: Homo sapiens
Source: DisGeNET, all sources
Class: Disease or Syndrome

Score 0.3 or more (1):
CCR5

Score below 0.1, mostly text-mined (78):
- PLAAT4 (phospholipase A and acyltransferase 4)
- RIGI (RNA sensor RIG-I)
- MAVS (mitochondrial antiviral signaling protein)
- ROBO3 (roundabout guidance receptor 3)
- ERVK-32 (endogenous retrovirus group K member 32, envelope)
- CASP8 (caspase 8)
- IFIT2 (interferon induced protein with tetratricopeptide repeats 2)
- IFNB1 (interferon beta 1)
- IL1B (interleukin 1 beta)
- OAS1 (2'-5'-oligoadenylate synthetase 1)
- RNASEL (ribonuclease L)
- SPP1 (secreted phosphoprotein 1)
- STAT1 (signal transducer and activator of transcription 1)
- ERVK-6 (endogenous retrovirus group K member 6, envelope)
- ATF4 (activating transcription factor 4)
- CASP1 (caspase 1)
- CDKN2A (cyclin dependent kinase inhibitor 2A)
- CCR7 (C-C motif chemokine receptor 7)
- CSF1R (colony stimulating factor 1 receptor)
- DDX3X (DEAD-box helicase 3 X-linked)
- GEM (GTP binding protein overexpressed in skeletal muscle)
- GLS (glutaminase)
- HLA-A (major histocompatibility complex, class I, A)
- HLA-C (major histocompatibility complex, class I, C)
- HLA-DQA1 (major histocompatibility complex, class II, DQ alpha 1)
- HLA-DRB1 (major histocompatibility complex, class II, DR beta 1)
- IFNA1 (interferon alpha 1)
- IFNA13 (interferon alpha 13)
- IL1A (interleukin 1 alpha)
- IL10 (interleukin 10)
- IL17A (interleukin 17A)
- IL18 (interleukin 18)
- IRF3 (interferon regulatory factor 3)
- IRF5 (interferon regulatory factor 5)
- KIR2DL2 (killer cell immunoglobulin like receptor, two Ig domains and long cytoplasmic tail 2)
- KIR3DL1 (killer cell immunoglobulin like receptor, three Ig domains and long cytoplasmic tail 1)
- KIR3DS1 (killer cell immunoglobulin like receptor, three Ig domains and short cytoplasmic tail 1)
- LSAMP (limbic system associated membrane protein)
- CD180 (CD180 molecule)
- SMAD4 (SMAD family member 4)
- MMP9 (matrix metallopeptidase 9)
- PIK3CA (phosphatidylinositol-4,5-bisphosphate 3-kinase catalytic subunit alpha)
- PIK3CB (phosphatidylinositol-4,5-bisphosphate 3-kinase catalytic subunit beta)
- PIK3CD (phosphatidylinositol-4,5-bisphosphate 3-kinase catalytic subunit delta)
- PIK3CG (phosphatidylinositol-4,5-bisphosphate 3-kinase catalytic subunit gamma)
- PZP (PZP alpha-2-macroglobulin like)
- SNCA (synuclein alpha)
- TAP1 (transporter 1, ATP binding cassette subfamily B member)
- TLR3 (toll like receptor 3)
- TNF (tumor necrosis factor)
- TNFRSF1A (TNF receptor superfamily member 1A)
- VCP (valosin containing protein)
- VAMP8 (vesicle associated membrane protein 8)
- SELENBP1 (selenium binding protein 1)
- ARHGEF2 (Rho/Rac guanine nucleotide exchange factor 2)
- LRRFIP1 (LRR binding FLII interacting protein 1)
- NAMPT (nicotinamide phosphoribosyltransferase)
- TRAIP (TRAF interacting protein)
- RIPK3 (receptor interacting serine/threonine kinase 3)
- SEC14L2 (SEC14 like lipid binding 2)
- LAMP3 (lysosome associated membrane protein 3)
- ERVW-1 (endogenous retrovirus group W member 1, envelope)
- FOXP3 (forkhead box P3)
- ZMYND10 (zinc finger MYND-type containing 10)
- DDX56 (DEAD-box helicase 56)
- PELI1 (pellino E3 ubiquitin protein ligase 1)
- IFIH1 (interferon induced with helicase C domain 1)
- DHX58 (DExH-box helicase 58)
- ZBP1 (Z-DNA binding protein 1)
- HAVCR2 (hepatitis A virus cellular receptor 2)
- PIK3IP1 (phosphoinositide-3-kinase interacting protein 1)
- NLRP3 (NLR family pyrin domain containing 3)
- TNFRSF13C (TNF receptor superfamily member 13C)
- TRIM6 (tripartite motif containing 6)
- RBM45 (RNA binding motif protein 45)
- CCR2 (C-C motif chemokine receptor 2)
- ERVK-20 (endogenous retrovirus group K member 20)
- ERVK-18 (endogenous retrovirus group K member 18)

Disease: West Nile Fever
UMLS: C0043124
